Organism: Mus musculus
Source: DIANA-TarBase v9

Targets supported by HITS-CLIP (11):
- Bcl2 (B cell leukemia/lymphoma 2)
- Capzb (capping actin protein of muscle Z-line subunit beta)
- Cct3 (chaperonin containing TCP1 subunit 3)
- Cops6 (COP9 signalosome subunit 6)
- Glyr1 (glyoxylate reductase 1 homolog (Arabidopsis))
- Gzmb (granzyme B)
- Nlrx1 (NLR family member X1)
- Phf12 (PHD finger protein 12)
- Rap1gds1 (RAP1, GTP-GDP dissociation stimulator 1)
- Sec24c (SEC24 homolog C, COPII coat complex component)
- Zfx (zinc finger protein X-linked)

microRNA: mmu-miR-6928-5p
